Gene list: Small Penis
Species: Homo sapiens
Database: Harmonizome dataset DisGeNET Gene-Phenotype Associations
Link: https://www.disgenet.org/browser/0/1/0/C0240701
Set type: phenotype
Association: gene-phenotype associations curated from genetic association studies
Measurement: genetic association by data aggregation from genome-wide association and other genetic association studies

Genes (11):
CILK1, GATA4, OPHN1, PIGQ, RTTN, SAMD9, SIN3A, SMCHD1, TACR3, TOE1, TRRAP
